# XRCC5

Organism: Homo sapiens
Source: miEAA, miRTarBase mature

microRNAs (23):
- hsa-miR-100-5p
- hsa-miR-1324
- hsa-miR-1915-3p
- hsa-miR-2115-3p
- hsa-miR-218-2-3p
- hsa-miR-26b-5p
- hsa-miR-29b-1-5p
- hsa-miR-31-5p
- hsa-miR-331-3p
- hsa-miR-361-5p
- hsa-miR-3927-5p
- hsa-miR-4528
- hsa-miR-4726-3p
- hsa-miR-484
- hsa-miR-526b-5p
- hsa-miR-584-5p
- hsa-miR-623
- hsa-miR-6764-5p
- hsa-miR-6840-3p
- hsa-miR-7-5p
- hsa-miR-758-5p
- hsa-miR-7977
- hsa-miR-92a-2-5p
